Organism: Homo sapiens
Source: ChEA3 tissue library, liver
Content: genes co-expressed with the factor in samples of this tissue

Co-expressed genes (300):
PPP6R2, LRP3, ZNF784, CHST13, RFNG, AKT2, PLXNB1, UCKL1, NR2F6, HEXD, LRRC75B, SELENOO, FAAP100, MAP3K11, HDAC10, POLRMT, EPN1, TBC1D17, IRF2BP1, PCED1A, RTKN, RAB11B, SLC38A10, SLC19A1, CROCC,
GPS1, CERS4, TMUB1, MIB2, MLXIPL, TMEM150A, ARHGEF10L, CXXC1, FGFR4, CAMSAP3, PHLDB3, GSDMD, ZNF358, TMEM175, MBD3, CTDSP1, FBXW4, NOXA1, EXOC3L4, RGS12, D2HGDH, SLC26A1, GALT, COL18A1, MYH14,
RUSF1, LCN12, GGA1, PPIL2, PLA2G6, ALG12, HPN, SLC2A4RG, ZFTRAF1, FAM222A, MTG1, POLM, APBA3, MPND, SERPINF2, SLC66A2, ZNF512B, GOLGA2P5, PARP10, VPS51, ZDHHC8, MED16, OPLAH, DUS1L, SLC25A10,
TUBGCP6, TSC2, REXO1, LTBP3, LMF2, PROC, GLYCTK, IL11RA, TMEM259, CLASRP, CCDC106, GET4, OGFR, PATZ1, DHX34, ZNF787, NGEF, TRMT2A, BTBD2, LIME1, LRP5, MZF1, XAB2, SIX5, FAM3A,
E4F1, TSNARE1, ZC3H3, TMEM161A, DNAH1, TYK2, DENND4B, FASTK, NAPRT, NEIL1, SEMA4G, TJAP1, RNPEPL1, KAT2A, SCLY, TOM1, PTOV1, CRIPAK, BRAT1, SLC17A9, GTPBP6, ASLP1, FBRSL1, STARD10, SORBS3,
TELO2, SH2B1, CRTC1, LZTR1, GIGYF1, SNRNP70, ERF, WDR97, SPATA25, OXER1, PPP1R12C, SCNN1D, CHDH, MGRN1, CNNM3, F7, ZNF76, ZBTB48, GPAA1, PCYT2, LMNTD2, KLC4, SOX13, CEBPA, TP53I13,
TEPSIN, CRY2, ADCK5, LIMS2, C8orf82, FGFRL1, MBD6, MEN1, QTRT1, TM7SF2, MUM1, ENGASE, TLX1, CRTC2, COQ8A, FN3K, EGLN2, AGXT, DDRGK1, CLK2, ABHD8, GTF2IP13, SH3GL1P3, SYVN1, ZNF219,
CFAP410, VTN, RING1, CHRD, FPGS, MAN2C1, MAP2K7, KLF15, APOE, VARS2, THEM6, PPP1R16A, AMT, SEMA6C, RP11-514P8.6, CCDC61, SYMPK, SHC2, CHAD, HNF4A, SPHK2, GPER1, TUT1, SLC12A9, NR1H3,
FGFR3, CDHR5, RNF208, USF2, NECAB3, FOXP4, BICRA, TNFRSF14, PLIN5, EEFSEC, SHARPIN, GJB1, ISOC2, SCAP, NRBP2, TMEM143, FOXRED1, TEN1-CDK3, IGSF8, GHDC, ARAF, YJU2B, TTC31, RECQL5, CLDN14,
CC2D1A, INPP5E, PEX6, ANKRD24, F12, CAPN15, C2orf72, FIZ1, LRP5L, RFX1, COL27A1, GALK1, TNS2, ZBTB7B, CPSF1, GAK, AMDHD2, ZNF316, ZNF513, CDK10, ZXDC, MST1L, INO80E, FTCD, FAAH,
GATD1, PNKD, IFFO1, GTF2IP20, AGFG2, JMJD7-PLA2G4B, CACFD1, SLC27A3, EMC10, SMO, NEURL2, SPOUT1, RNF207, BCAM, ANO8, RBCK1, MTG2, MTSS2, CLUH, FBXL6, IQSEC1, TRIM26, FZR1, TMEM94, TOLLIP,
CRAT, ALDH16A1, CNOT3, ZMIZ2, TMPRSS6, TMEM86B, GLI4, CCER2, CPLX1, AP000347.4, PTMS, TCEA3, PITPNM2, F2, ZDHHC14, TOP1MT, FOXA2, DUS3L, PLEKHA6, INTS11, APH1A, FBXW5, SLC43A1, AKAP1, QRICH2

Transcription factor: ZNF444 (zinc finger protein 444)
